Organism: Homo sapiens
Source: ChEA3, GTEx co-expression library
Content: the 300 genes whose expression follows the factor's most closely across GTEx samples

Co-expressed genes (300):
SUPT16H, TASOR, ZNF567, ZNF572, U2SURP, ZNF625, MGA, CEP295, VIRMA, NUP160, ZNF175, DIS3, ZNF665, ZNF225, CTDSPL2, ZFP30, KIAA1586, ADNP, ZSCAN23, EDRF1, METTL14, ZBTB26, CEP120, ZNF221, IRAK1BP1,
BIRC6, RBBP4, SUZ12, ZNF28, ZNF136, LATS1, USP1, ZNF43, ZNF268, SNRNP200, UBR5, MSH6, ZNF627, ZNF525, ZIK1, ZKSCAN8, NUP54, BOD1L1, KRIT1, SASS6, TAF2, BDP1, EDRF1-AS1, KHDRBS1, SART3,
CAND1, POLK, POT1, ARID4B, ZNF507, DHX9, CEP57, ZNF14, ZNF354C, ANKRD36B, ZNF45, YLPM1, ZNF318, ZNF599, ZNF850, SETD2, CDC23, TPR, DDX18, BAZ1B, SMARCAD1, SHPRH, RAD50, DCAF17, CDK13,
UHRF2, ZMYM4, EXOSC9, USP34, KHSRP, RTTN, WDR75, HNRNPU, ZNF782, CASP8AP2, DDX50, NPM1, RBBP6, ZNF292, ZNF660, SMC3, UBXN7, ZNF699, SPIN3, ZNF280C, RBM27, SMARCA5, ZNF573, ZNF790, ZSCAN20,
MTBP, THUMPD1, ZNF670-ZNF695, INTS2, ZNF596, ZNF816, TASOR2, PPIG, ZNF502, KLHL9, BCLAF1, OBI1, TYW3, GSTCD, PMS1, ZFP82, ZNF709, ZSCAN9, MED23, BPTF, NUP107, ZNF501, TAF1A, HEATR1, FIRRM,
SON, MTX3, PAXIP1-AS2, EP400, ERCC6L2, ZNF570, ZNF12, CFAP97, SEC14L1P1, ZNF180, NUP205, EP300, RFXAP, ETAA1, ZNF790-AS1, ZNF614, C4orf46, THOC2, TRPM7, ALG10B, ZNF214, UBP1, HAUS3, LINC00630, WDR11,
ZNF527, USP48, TAF1, SCAF8, METTL16, ZNF257, ZNF322, ZNF891, TBCCD1, ZNF19, TMSB15B, SLC24A1, ZNF609, ZNF347, ZNF224, ZNF100, C5orf34, ZNF845, PRRC2C, TOE1, ICE1, SAAL1, CPSF6, RSPRY1, TPP2,
SRSF11, TRIO, FANCM, PRPF40A, SEC23IP, WDR35, RBM26-AS1, TRMT5, KMT2A, ZNF337, NPAT, RBM12B, DEK, ELAVL1, ANKRD36, WRN, SMARCE1, TEX10, PRPF8, ITGB3BP, TFAM, FAM218A, DDX42, ZNF311, SIN3A,
NONO, GORAB, ZGRF1, ZNF286A, LSM14A, TCERG1, PPWD1, APPBP2, RBM12, MDC1, ZNF624, GTF2H1, SRSF10, HNRNPUL1, PRP4K, ATAD5, JRKL, PAXIP1, CCAR1, RBM26, ZNF32-AS2, YTHDC2, ZMYM1, CHD4, CAPRIN1,
NIPBL, ZNF286B, TBP, HNRNPA0, USP45, RBAK, CENPC, DNAJC9-AS1, C10orf88, ZNF300, ANAPC1, SETDB1, MED1, ZNF461, ZNF26, ZC3HAV1L, RASA1, TMA16, RAB3GAP2, NEMP1, NAE1, CCDC66, ZNF197, ZNF644, HCG11,
ICE2, UTP23, CEP192, SFPQ, PHF3, PRIMPOL, SCAF11, NCOA5, S100PBP, PHIP, SETDB2, GPATCH2L, CEP44, LTN1, API5, ZNF594, MCM3AP-AS1, ZNF391, ZKSCAN3, ZNF132, CAD, EHMT1, HCG25, DNMT1, DUSP12,
SENP6, ZSCAN29, HNRNPA1, ZNF451, FAM76B, RSBN1L, NUDT21, SETX, RFC3, HNRNPK, ZNF283, PPHLN1, ZKSCAN4, ZNF607, ZNF829, CHAMP1, COMMD9, CHD9, GPALPP1, GOPC, ZNF677, PHC3, UPF2, PBRM1, ALG10

Transcription factor: ZSCAN12 (zinc finger and SCAN domain containing 12)
